nuclear periphery
Canis lupus familiaris, Gene Ontology annotations

The portion of the nuclear lumen proximal to the inner nuclear membrane.

Identifier: GO:0034399
Parent terms: is a cellular anatomical structure; part of nuclear lumen
Child terms with annotated genes: nuclear lamina (10)
Aspect: cellular component
Evidence codes: IBA biological aspect of ancestor; IEA electronic annotation

Genes annotated directly (3):
- MSX1 (msh homeobox 1): is active in, IEA
- ANAPC4 (anaphase promoting complex subunit 4): is active in, IBA | located in, IEA
- FANCE (FA complementation group E): is active in, IEA

Genes annotated directly: located in, IEA (9):
ATF4, NUP153, MAP2, NUP205, NUP107, LMNB1, EBNA1BP2, TPR, NUP98

Further genes annotated to more specific terms (9):
CASK, FAM111B, HLCS, LBR, LMNA, LMNB2, LMNTD2, PCNA, SUV39H1
